Jarid2 (Jumonji, AT rich interactive domain 2)
Drosophila melanogaster, TFLink, small- and large-scale evidence

Targets (279):
18w, 18w-RA, a, Ada3, AdamTS-A, alpha-Man-IIb, AMPdeam, Ankle2, anne, Arc1, Arl4, ATPsynbeta, ATPsynD, B4, bark, baz, bbg, bbg-RC, beat-IIIc, Best2, beta-Man, bin3, bip2-RA, blot, blot-RB,
blot-RC, bt, bt-RA, Cad86C, Cad96Ca, Cadps, CaMKII, caps, cdi, cdi-RA, ced-6, CG10433, CG10936, CG11049-RE, CG11076, CG11360, CG12075, CG12991, CG13252, CG13300, CG13377, CG13654, CG13966-RA, CG14207, CG14207-RA,
CG14253, CG14257, CG14326, CG14351-RA, CG14879, CG15611, CG17834, CG1806, CG30015, CG30122, CG30122-RB, CG3038, CG30389, CG31176, CG31626, CG31626-RB, CG31997, CG31998, CG31998-RA, CG32017, CG32019-RC, CG32019-RD, CG32626-RD, CG32782-RC, CG33941,
CG33978, CG33978-RA, CG34164, CG42238, CG42238-RA, CG42240, CG42240-RA, CG42353, CG42354, CG42388-RF, CG42389-RG, CG42747, CG43861, CG43954, CG45085, CG45092, CG46309, CG4752, CG4860, CG6094, CG7029, CG7536, CG7900, CG8026, CG8034,
CG8036, CG9216, CG9328, Chchd2, CheA56a, chk, Cip4, Cip4-RB, Cipc, CLIP-190, comm, Crk, cv-c, Cyp9c1, Dab, dbeta3GnT, dnc, dnr1, dp-RC, dpy, dro6-RA, Drsl6, dve, Dyrk3, ec,
Efa6, EMC5, Eno, ey, eya, fas, fas-RA, Fbxl7, Fur1, fz, fz3, G9a, Gdap2, GlcAT-S, glec, Glut4EF, haf, haf-RA, HIP, HIP-R, Hr39, Hsp26, Hsp67Bc, Hydr2, insc,
IntS3, Invadolysin, Inx2, IP3K1, IP3K1-RA, JhI-21, jvl, kay, Kif3C, kst, kuz, l(1)G0469, l(2)k04810, lama, LanB2, Lasp, Ldh, lgs, LManI, LManII, lmgA, lmgB, Lrch, LRP1, Manf,
mav, MED26, Meltrin, Mipp1, mld, mld-RA, mRpS6, msi, msi-RB, mtgo, mthl1, Myc, myo, Myo31DF, MYPT-75D, Naxe, Nost, Nrt, otk, Pdcd4, pes, Pex1, Pgant9, pigs, pippin,
pk, PlexA, plexA-RB, Ppa, PRL-1, Prp16, Ptp10D, pum, Pur-alpha, qsm, Rad23, Rala, RapGAP1, raskol, Rcd2, rdog, rdx, rgn, rho, RhoU, ro, robo2, rols, RpL7-like, rpr,
RpS3A, RpS5a, Rsbp15, Samuel, Sara, scb, Sdc, shot, SKIP, skl, sktl, slow, smp-30, SNF4Agamma, Snoo, Snoo-RD, SNRPG, sog, Sox102F, Spn42Da, spri, spz, stv, sv, Swip-1,
T48, TAF1B, Taf3, Tdg, tei, Ten-m, Tep4, TepIV-RA, Thd1-RA, Tlk, tlk-RC, toy, Trf2, Trim9, trol, Trx2, Ttc7, Ugt302C1, ush, uzip, vari, vari-RB, Vps33B, wgn, xmas,
yem, zfh2, zip, Zip102B
